Epithelial-mesenchymal cell, Bladder, Bladder Cancer
Homo sapiens, CellMarker 2.0

Cell Ontology: CL:0002078
Papers: Identification of glycogene-type and validation of ST3GAL58 as a biomarker predicts clinical outcome and cancer cell invasion in urinary bladder cancer. Theranostics 2020 (PMID 32929335)
Tissue: Bladder
Condition: Bladder Cancer

Marker genes (7):
- CDH2 (cadherin 2): review (PMID 32929335)
- FOXC2 (forkhead box C2): review (PMID 32929335)
- SNAI1 (snail family transcriptional repressor 1): reported as SNAIL; review (PMID 32929335)
- TWIST1 (twist family bHLH transcription factor 1): review (PMID 32929335)
- VIM (vimentin): review (PMID 32929335)
- ZEB1 (zinc finger E-box binding homeobox 1): review (PMID 32929335)
- ZEB2 (zinc finger E-box binding homeobox 2): review (PMID 32929335)
